Organism: Sus scrofa
Source: Gene Ontology annotations
Aspect: biological process
Evidence codes: IBA biological aspect of ancestor; IEA electronic annotation

Genes annotated directly (4):
- A0A286ZU26: involved in, IBA
- A0A287AWN2: involved in, IBA
- DLX3 (distal-less homeobox 3): involved in, IEA
- KRT25 (keratin 25): involved in, IEA

Further genes annotated to more specific terms (17):
- WNT10A (Wnt family member 10A)
- SOX18 (SRY-box transcription factor 18)
- INHBA (inhibin subunit beta A)
- KRT27 (keratin 27)
- TGFB2 (transforming growth factor beta 2)
- KRT17
- FZD3 (frizzled class receptor 3)
- ALX4 (ALX homeobox 4)
- KRT28 (keratin 28)
- DSC1 (desmocollin 1)
- APCDD1 (APC down-regulated 1)
- CDH3 (cadherin 3)
- RHBDF2 (rhomboid 5 homolog 2)
- KRT71 (keratin 71)
- KDSR (3-ketodihydrosphingosine reductase)
- A0A5G2QYQ8
- SOX9 (SRY-box transcription factor 9)

GO term: hair cycle
The cyclical phases of growth (anagen), regression (catagen), quiescence (telogen), and shedding (exogen) in the life of a hair; one of the collection or mass of filaments growing from the skin of an animal, and forming a covering for a part of the head or for any part or the whole of the body.
Identifier: GO:0042633
Parent terms: is a molting cycle
Child terms with annotated genes: hair cycle process (19)
